Organism: Mus musculus
Source: TFLink, small-scale evidence

Targets (2):
- Serpinb6a (serine (or cysteine) peptidase inhibitor, clade B, member 6a): chromatin immunoprecipitation assay, inferred by curator [GTRD, TRED]; PMID 27924024, 17202159
- Foxd3 (forkhead box D3): inferred by curator [TRRUST]; PMID 25220476, 29087512

Transcription factor: Hoxb5 (homeobox B5)
